negative regulation of cardiac muscle tissue regeneration
Gallus gallus, Gene Ontology annotations

Any process that stops, prevents or reduces the frequency, rate or extent of cardiac muscle tissue regeneration.

Identifier: GO:1905179
Synonyms: down regulation of cardiac muscle tissue regeneration; down-regulation of cardiac muscle tissue regeneration; downregulation of cardiac muscle tissue regeneration
Parent terms: is a negative regulation of developmental growth; is a regulation of cardiac muscle tissue regeneration
Regulates: negatively regulates cardiac muscle tissue regeneration
Aspect: biological process
Evidence codes: IEA electronic annotation

Genes annotated directly (1):
- CDKN1B (cyclin dependent kinase inhibitor 1B): involved in, IEA
